Organism: Homo sapiens
Source: ChEA3 tissue library, all tissues
Content: genes co-expressed with the factor in samples of this tissue

Co-expressed genes (300):
MGRN1 KDM6B NLRP1 SETD1B PLEKHM1P1 KDM4B KMT2D ST3GAL2 CIC MIDN MAPK8IP3 EPN1 PCSK7 TNRC18 MED25 FBRS IQCN CREBBP CCDC57 TTLL3 FBRSL1 MLLT6 SLC12A9 LRCH4 CRTC2
TLCD2 OPA3 SH2B1 MBD6 ZSWIM8 DUSP8 SFI1 LENG8 PRR12 SPIRE2 FMNL1 RERE CELF5 TRIM41 PEX26 MEF2D MAP7D1 FLYWCH1 SLC27A1 ZNF276 BICDL1 CHFR IGHVII-30-43 C5AR2 WIZ
PLEKHM1 RAB43 ZNF444 FAM193B ANKRD13D EVL SIDT2 KMT2B MLXIP PRKD2 STK10 SYT5 PHF12 GATD1 TRIM56 MAST1 SRCAP OR51E2 ATG2A SKI SRRM2 PLXNA3 MAP2K7 IQSEC1 CSNK1D
SLC24A4 OR51C1 WDR90 SIN3B PLEKHG2 SCAND2P JUND TNK2 INKA2 RNF44 MZF1 PER1 MEFV LY6G5B ORAI2 PLEKHH3 ANKLE2 ZNF629 SBNO2 UBN1 DOT1L NLRP12 YPEL3 GRK6 ANO8
MAU2 AKNA ATP6V0C PTOV1 PRR14 RAB40C ZNF865 PSD4 ZNF445 REXO1 SGSM2 TSLIG3C RP11-206L10.2 SAMD4B POLR2J3 BRSK2 RASGRP4 CCDC88B ZNF628 IL17RA FAM157A CA5A MON1B RPS8P10 ARID1A
RILPL1 ARRB2 PRR36 HEMK1 IRS2 ULK1 WASH6P C15orf40 UBALD1 ARHGEF1 SLC11A1 PIK3CD GRK2 HDAC10 SYMPK PIDD1 PACS1 FCAR NBEAL2 PRMT2IP PPP1R9B VENTX UNKL NCOR2 CHD3
STK11 MOB3A ARHGAP33 CARD14 TBC1D10B SF1 ZFAND3 KDM2A FOXK1 PPP2R3B SLC68A1 LILRA2 RP11-1212A22.1 CSNK1G2 ABCA7 MROH1 ZNF316 MECP2 MLLT1 ZBTB8B WDTC1 RP11-192H23.4 WASH5P MPV17L USHBP1
SLC35E3 CAPN15 TMEM259 MMP24OS BRF1 RAI1 CCDC85C JMJD7-PLA2G4B TLE3 METTL21A EME2 MAVS NCKAP5L BAZ2A TECPR1 PPDPF CLASRP CSNK1E MORN3 AP1M1 MRNIP AMPD2 ITPRIP LRMDA ZNF646
FFAR2 ATN1 PPP1R12C RP11-5A19.5 EFS SLC52A1 DPH1 CAMTA2 RP11-983G14.3 C2orf92 IL12RB1 TRAPPC14 RNF166 PPM1F ATG16L2 DNM2 ZDHHC24 TMEM120B PKD1P6 MICAL1 NFIC ANKRD11 ZNF70 CFP ING5
STAG3L5P LILRA5 SGSH FAM131A PPP1R13B CBX4 TGFB1 UBALD2 SCAMP4 MAN2C1 SUN2 TRIM73 PITPNM1 ZDHHC8 TNFRSF25 WTIP RARA RPS6KA5 CICP14 MAP3K14 EP300 GOLGA2P7 VPS53 DENND4B TRIM52
LZTR1 ZNF746 AC009474.2 UBXN6 ZBTB8A GABPB2 KLF2 ECHDC2 PKD1P1 MC1R RP11-10O17.1 ZNF687 RELT SLC43A2 ACAP3 RAB11FIP3 PPP2R2D TTC9B PLPPR2 ARHGAP45 MAP3K3 SH3BP1 D2HGDH RP11-958N24.1 ISLR2
DHX34 CAMK1D ATXN3 EML3 KIF21B C2CD2L NOP53 CORO7 ZNF26 HECTD4 FAAP20 NUMA1 PLCXD1 GGA3 ZNF467 PITPNM2 TEPSIN MAP3K11 GTF2IRD2 ABHD17A ABTB1 SAP25 CPT1C MYO1F GSK3A

Transcription factor: MNT (MAX network transcriptional repressor)
